# P4HA2

Organism: Homo sapiens
Source: miEAA, NPInter mature

microRNAs (6):
hsa-miR-103a-2-5p hsa-miR-18a-3p hsa-miR-18b-5p hsa-miR-338-3p hsa-miR-4735-5p hsa-miR-6884-5p
